Organism: Homo sapiens
Source: Enrichr library PhenGenI Association 2021
Set type: genes mapped to variants associated with a trait
Resource: https://www.ncbi.nlm.nih.gov/gap/phegeni

Genes (33):
NUAK1, ZNF516, TMEM97P2, SNORD3F, ANO5, ACOXL, ETS1, DLG2, ZNF622, GARIN3P1, ST6GALNAC3, RNPS1P1, DST, PTP4A1P4, ZNF831, MRPL49P2, TASOR, CAAP1, NACAP6, FGF20, CLNK, LINC01029, SORCS2, ASB17, SMIM21,
MSH4, NBPF22P, LINC00971, KIRREL3-AS3, RNA5SP337, CHRNB4, ARHGEF3, SALL3

Gene list: Attention
